TLR -> AP-1 Signaling
Homo sapiens, Enrichr library Elsevier Pathway Collection

Set type: genes taking part in a curated pathway
Resource: http://www.transgene.ru/disease-pathways/

Genes (24):
CD14, FOS, IRAK1, IRAK4, JUN, LY96, MAP2K3, MAP2K4, MAP2K6, MAP3K7, MAPK10, MAPK14, MAPK8, MAPK9, MYD88, TIRAP, TLR1, TLR2, TLR4, TLR5, TLR6, TLR7, TLR9, TRAF6
